Organism: Mus musculus
Source: Gene Ontology annotations
Aspect: molecular function
Evidence codes: IBA biological aspect of ancestor; IDA direct assay; IEA electronic annotation; ISO sequence orthology; ISS sequence or structural similarity; TAS traceable author statement

Genes annotated directly (12):
- Eef2k (eukaryotic elongation factor-2 kinase): enables, TAS PMID:9144159
- Cpeb2 (cytoplasmic polyadenylation element binding protein 2): enables, IBA
- Eif4g2: enables, ISS; ISO
- Cpeb4 (cytoplasmic polyadenylation element binding protein 4): enables, IBA
- Cpeb1 (cytoplasmic polyadenylation element binding protein 1): enables, IBA
- Mtif2: enables, ISS
- Eif2b3: contributes to, IEA; ISO
- Eif2s3y: enables, ISO
- Cpeb3 (cytoplasmic polyadenylation element binding protein 3): enables, IDA PMID:22153079; IDA PMID:24155305; IBA; ISO
- Mtif3: enables, IEA; ISO; ISS PMID:12095986
- Eif4g1: enables, ISO
- Eif2s3x: enables, ISS; ISO

GO term: translation factor activity, RNA binding
Functions during translation by binding to RNA during polypeptide synthesis at the ribosome.
Identifier: GO:0008135
Parent terms: is a translation factor activity
